Organism: Homo sapiens
Source: TFLink, small- and large-scale evidence

Targets (64):
- ARHGEF11 (Rho guanine nucleotide exchange factor 11)
- ARID1B (AT-rich interaction domain 1B)
- ARIH2 (ariadne RBR E3 ubiquitin protein ligase 2)
- ATP1A3 (ATPase Na+/K+ transporting subunit alpha 3)
- B3GNT6 (UDP-GlcNAc:betaGal beta-1,3-N-acetylglucosaminyltransferase 6)
- B4GALT7 (beta-1,4-galactosyltransferase 7)
- BEND7 (BEN domain containing 7)
- CACNA1A (calcium voltage-gated channel subunit alpha1 A)
- CACNA1C (calcium voltage-gated channel subunit alpha1 C)
- CC2D1A (coiled-coil and C2 domain containing 1A)
- CCDC171 (coiled-coil domain containing 171)
- CCN1 (cellular communication network factor 1)
- CDC42EP4 (CDC42 effector protein 4)
- CEP170B (centrosomal protein 170B)
- CNIH3 (cornichon family AMPA receptor auxiliary protein 3)
- COL6A1 (collagen type VI alpha 1 chain)
- CPAMD8 (C3 and PZP like alpha-2-macroglobulin domain containing 8)
- CREB5 (cAMP responsive element binding protein 5)
- CSNK1G2 (casein kinase 1 gamma 2)
- CWC25 (CWC25 spliceosome associated protein)
- CXXC1 (CXXC finger protein 1)
- DOK4 (docking protein 4)
- EVPL (envoplakin)
- FBXL2 (F-box and leucine rich repeat protein 2)
- FCAR (Fc alpha receptor)
- FCHSD2 (FCH and double SH3 domains 2)
- FZR1 (fizzy and cell division cycle 20 related 1)
- GABBR1 (gamma-aminobutyric acid type B receptor subunit 1)
- GBA1 (glucosylceramidase beta 1)
- GINS1 (GINS complex subunit 1)
- KIDINS220 (kinase D interacting substrate 220)
- KLHDC9 (kelch domain containing 9)
- LMF1 (lipase maturation factor 1)
- LMO4 (LIM domain only 4)
- MIOS (meiosis regulator for oocyte development)
- MSRB1 (methionine sulfoxide reductase B1)
- NFASC (neurofascin)
- NOD2 (nucleotide binding oligomerization domain containing 2)
- NOL6 (nucleolar protein 6)
- PITPNM2 (phosphatidylinositol transfer protein membrane associated 2)
- PKD1 (polycystin 1, transient receptor potential channel interacting)
- PRSS8 (serine protease 8)
- RASL11A (RAS like family 11 member A)
- RIMKLB (ribosomal modification protein rimK like family member B)
- RPS15A (ribosomal protein S15a)
- SCN1B (sodium voltage-gated channel beta subunit 1)
- SELENOP (selenoprotein P)
- SLC25A23 (solute carrier family 25 member 23)
- SLC29A4 (solute carrier family 29 member 4)
- SLC66A2 (solute carrier family 66 member 2)
- SMC4 (structural maintenance of chromosomes 4)
- SOX8 (SRY-box transcription factor 8)
- SPON2 (spondin 2)
- STAT6 (signal transducer and activator of transcription 6)
- TBXA2R (thromboxane A2 receptor)
- TMEM248 (transmembrane protein 248)
- TOM1 (target of myb1 membrane trafficking protein)
- TOP6BL (TOP6B like initiator of meiotic double strand breaks)
- VANGL1 (VANGL planar cell polarity protein 1)
- VPS51 (VPS51 subunit of GARP complex)
- ZNF404 (zinc finger protein 404)
- ZNF555 (zinc finger protein 555)
- ZNF585B (zinc finger protein 585B)
- ZNF691 (zinc finger protein 691)

Transcription factor: ZNF157 (zinc finger protein 157)
